microRNA set: GO0030818 negative regulation of camp biosynthetic process
Species: Homo sapiens
Database: miEAA, miRWalk GO mature

microRNAs (14):
hsa-miR-484, hsa-miR-203a-3p, hsa-miR-199a-5p, hsa-miR-124-3p, hsa-miR-192-5p, hsa-miR-155-5p, hsa-miR-200c-3p, hsa-miR-335-5p, hsa-miR-96-5p, hsa-miR-26b-5p, hsa-miR-1-3p, hsa-miR-34a-5p, hsa-miR-27b-3p, hsa-miR-224-5p
